Relations of Homo sapiens ERN2 in curated interaction databases, through Pathway Commons

ERN2 interacts with CNP (IntAct/BioGRID) [PMID 32707033]; DNAJB11 (IntAct/BioGRID) [PMID 32707033]; DNAJC3 (IntAct/BioGRID) [PMID 32707033]; GANAB (IntAct/BioGRID) [PMID 32707033]; HSP90B1 (IntAct/BioGRID) [PMID 32707033]; HSPD1 (IntAct/BioGRID) [PMID 32707033]; ISYNA1 (BioGRID) [PMID 26344197]; KEAP1 (IntAct/BioGRID) [PMID 32707033]; LONP1 (IntAct/BioGRID) [PMID 32707033]; P4HB (IntAct/BioGRID) [PMID 32707033]; PDIA4 (IntAct/BioGRID) [PMID 32707033]; PDIA6 (IntAct/BioGRID) [PMID 32707033]; PLEKHA4 (BioGRID) [PMID 31091453]; RCN1 (IntAct/BioGRID) [PMID 32707033]; RCN2 (IntAct/BioGRID) [PMID 32707033]; SDF2L1 (IntAct/BioGRID) [PMID 32707033]; SEC16A (IntAct/BioGRID) [PMID 32707033]; SELENOF (IntAct/BioGRID) [PMID 32707033]; SERPINH1 (IntAct/BioGRID) [PMID 32707033]; UBR5 (IntAct/BioGRID) [PMID 32707033]; UGGT1 (IntAct/BioGRID) [PMID 32707033]; UGGT2 (IntAct/BioGRID) [PMID 32707033].